negative regulation of spore germination
Dictyostelium discoideum, Gene Ontology annotations

Any process that stops, prevents or reduces the frequency, rate or extent of spore germination.

Identifier: GO:1904360
Synonyms: down regulation of spore germination; down-regulation of spore germination; downregulation of spore germination
Parent terms: is a negative regulation of cellular process; is a negative regulation of developmental process; is a regulation of spore germination
Regulates: negatively regulates spore germination
Aspect: biological process
Evidence codes: IMP mutant phenotype

Genes annotated directly (1):
- acgA (adenylate cyclase): involved in, IMP PMID:14718564; IMP (part of cellular hyperosmotic response) PMID:8798577
